Osteochondral Defects
Homo sapiens, Harmonizome dataset DisGeNET Gene-Phenotype Associations

Link: https://www.disgenet.org/browser/0/1/0/C3495890
Set type: phenotype
Association: gene-phenotype associations curated from genetic association studies
Measurement: genetic association by data aggregation from genome-wide association and other genetic association studies

Genes (17):
BMP2, BMP4, BMP7, CCL21, EHMT1, FGF2, GLB1, GOLGA6A, IGF1, IL1B, PRG4, RCBTB1, SOX9, SPTBN1, TGFB1, TNC, TNF
